GO term: negative regulation of skeletal muscle tissue development
Species: Canis lupus familiaris
Database: Gene Ontology annotations
Description: Any process that stops, prevents, or reduces the frequency, rate or extent of skeletal muscle tissue development.
Identifier: GO:0048642
Synonyms: down regulation of skeletal muscle development; down-regulation of skeletal muscle development; downregulation of skeletal muscle development
Parent terms: is a negative regulation of striated muscle tissue development; is a regulation of skeletal muscle tissue development
Regulates: negatively regulates skeletal muscle tissue development
Aspect: biological process
Evidence codes: IEA electronic annotation; ISS sequence or structural similarity

Genes annotated directly (1):
- TGFB1 (transforming growth factor beta 1): involved in, IEA; ISS
